Organism: Homo sapiens
Source: Harmonizome dataset Pathway Commons Protein-Protein Interactions
Set type: interacting protein
Association: protein-protein associations from low-throughput or high-throughput protein-protein interaction data
Measurement: association by data aggregation

Genes (118):
ABO, ACTB, ACTG1, ACTN1, ACTN4, ANXA11, ANXA6, AP2B1, AP3D1, AP3S1, ARF1, ARF5, ARHGEF7, CAND1, CAPZA1, CD44, CD46, CD81, CD9, CDC42, CDC42BPB, CDK1, CFL1, CHMP4B, CLDN3,
CLTC, CNN2, COL7A1, COPB1, COPZ1, CPNE1, CSE1L, CSK, DNM2, DYNC1LI1, EML4, EPB41L2, EZR, FEN1, FLNA, FLNB, FLNC, G3BP1, GET4, HLA-A, HLA-B, IFIT5, IPO7, IQGAP1, IQGAP2,
ITGA2, ITGA3, ITGA6, ITGB1, ITGB4, KIF5B, KPNB1, LDHA, LRRFIP1, MAGED2, MAP4, MARCKSL1, MSN, MX1, MYH14, MYH9, MYL12A, MYL6, MYL6B, MYO1D, NAA15, NACA, PLEC, PLXNB2, PRRC1,
PTGFRN, RAB11A, RAB1A, RAB21, RAB5B, RAB5C, RAB7A, RAB8A, RABL6, RAC1, RAC2, RACK1, RALB, RANGAP1, RDX, RHOC, RHOG, RPRD1B, SAMHD1, SARNP, SEPTIN11, SEPTIN2, SEPTIN7, SEPTIN9, SLK,
SNX2, SPTAN1, SPTBN1, SRP14, SRP54, SRP68, SRP72, SSRP1, STX3, TPD52, TRAPPC3, TRIM28, UBC, VPS4B, VSNL1, WASHC2C, WASHC3, WASHC4

Gene set: LRRC57
leucine rich repeat containing 57.  (NCBI Entrez Gene Database, 255252)
Link: http://www.ncbi.nlm.nih.gov/gene/255252
